microRNA: rno-miR-100-3p
Species: Rattus norvegicus
Database: miRDB v6.0
Method: targets predicted by MirTarget, scored from 50 to 100; a score above 80 is most likely real

Predicted targets, score 80 to 90 (17):
- Acsm3 (acyl-CoA synthetase medium-chain family member 3)
- Akirin2 (akirin 2)
- Anxa5 (annexin A5)
- Gga2 (golgi associated, gamma adaptin ear containing, ARF binding protein 2)
- Grk3 (G protein-coupled receptor kinase 3)
- Irx2 (iroquois homeobox 2)
- Mad2l1 (mitotic arrest deficient 2 like 1)
- Mixl1 (Mix paired-like homeobox 1)
- Naa50 (N(alpha)-acetyltransferase 50, NatE catalytic subunit)
- Nt5dc1 (5'-nucleotidase domain containing 1)
- Padi2 (peptidyl arginine deiminase 2)
- Rtn4 (reticulon 4)
- Smpd4 (sphingomyelin phosphodiesterase 4)
- Snapc1 (small nuclear RNA activating complex, polypeptide 1)
- Sowahc (sosondowah ankyrin repeat domain family member C)
- Txnl1 (thioredoxin-like 1)
- Xpo7 (exportin 7)

Predicted targets, score 90 to 100 (5):
- Cbfb (core-binding factor subunit beta)
- Nedd4l (NEDD4 like E3 ubiquitin protein ligase)
- Pacsin1 (protein kinase C and casein kinase substrate in neurons 1)
- Socs5 (suppressor of cytokine signaling 5)
- Tob1 (transducer of ErbB-2.1)
